Organism: Gallus gallus
Source: miRDB v6.0
Method: targets predicted by MirTarget, scored from 50 to 100; a score above 80 is most likely real

Predicted targets, score 80 to 90 (3):
KRT80 NOTCH2 SDK1

Predicted targets, score 90 to 100 (1):
- IWS1 (IWS1, SUPT6H interacting protein)

Transcript models since retired from RefSeq, score 80 or more (7):
- XM_015294102
- XM_015277203
- XM_015273193
- XM_015277199
- XM_015294103
- XM_015294105
- XM_015277200

microRNA: gga-miR-12263-3p
